Organism: Candida albicans SC5314
Source: Gene Ontology annotations
Aspect: biological process
Evidence codes: IBA biological aspect of ancestor; IEA electronic annotation; IMP mutant phenotype

Genes annotated directly (5):
- IPL1 (aurora kinase): acts upstream of or within, IMP PMID:31095812
- SPC34 (Spc34p): acts upstream of or within, IEA
- DAD2 (Dad2p): acts upstream of or within, IMP PMID:37793775 | involved in, IBA
- HSK3 (Hsk3p): acts upstream of or within, IEA
- ASK1 (Ask1p): acts upstream of or within, IEA

Further genes annotated to more specific terms (15):
BUB1 CAALFM_C111250WA CAALFM_CR02680WA CAALFM_C604120CA HHT2 NUF2 BRN1 PDS5 CDC5 CAALFM_CR06920WA DAM1 HHT21 SGO1 CAALFM_C112660WA CSM1

GO term: attachment of spindle microtubules to kinetochore
The process in which spindle microtubules become physically associated with the proteins making up the kinetochore complex.
Identifier: GO:0008608
Synonyms: attachment of spindle microtubules to chromosome; kinetochore-microtubule attachment; microtubule anchoring at kinetochore; spindle chromosome attachment; spindle kinetochore attachment
Parent terms: is a cell cycle process; part of metaphase chromosome alignment
Child terms with annotated genes: sister chromatid biorientation (7); attachment of mitotic spindle microtubules to kinetochore (13); attachment of meiotic spindle microtubules to kinetochore (4)
